negative regulation of nodal signaling pathway
Mus musculus, miEAA, miRPathDB GO Biological process mature

microRNAs (2):
mmu-miR-133a-3p, mmu-miR-133b-3p
